Set: Dextroamphetamine
Species: Homo sapiens
Database: Harmonizome dataset CTD Gene-Chemical Interactions
Link: http://ctdbase.org/detail.go?type=chem&acc=D003913
Set type: chemical
Association: gene-chemical associations by manual literature curation
Measurement: association by literature curation

Genes (46):
- ADRA1B (adrenoceptor alpha 1B)
- BAK1 (BCL2 antagonist/killer 1)
- BAX (BCL2 associated X, apoptosis regulator)
- BBC3 (BCL2 binding component 3)
- BCL2L11 (BCL2 like 11)
- BDNF (brain derived neurotrophic factor)
- BID (BH3 interacting domain death agonist)
- CALCA (calcitonin related polypeptide alpha)
- CAT (catalase)
- CDK5 (cyclin dependent kinase 5)
- CDK5R1 (cyclin dependent kinase 5 regulatory subunit 1)
- CHRM1 (cholinergic receptor muscarinic 1)
- COMT (catechol-O-methyltransferase)
- CREB1 (cAMP responsive element binding protein 1)
- ELK1 (ETS transcription factor ELK1)
- FOS (Fos proto-oncogene, AP-1 transcription factor subunit)
- FOSB (FosB proto-oncogene, AP-1 transcription factor subunit)
- GDNF (glial cell derived neurotrophic factor)
- GFAP (glial fibrillary acidic protein)
- GNAL (G protein subunit alpha L)
- GRM1 (glutamate metabotropic receptor 1)
- GRM5 (glutamate metabotropic receptor 5)
- HSPB2 (heat shock protein family B (small) member 2)
- JUND (JunD proto-oncogene, AP-1 transcription factor subunit)
- KCNJ1 (potassium inwardly rectifying channel subfamily J member 1)
- MAPK1 (mitogen-activated protein kinase 1)
- MAPK3 (mitogen-activated protein kinase 3)
- NGF (nerve growth factor)
- NPY (neuropeptide Y)
- NR3C1 (nuclear receptor subfamily 3 group C member 1)
- PAK1 (p21 (RAC1) activated kinase 1)
- PENK (proenkephalin)
- PPP1R9B (protein phosphatase 1 regulatory subunit 9B)
- PRKCD (protein kinase C delta)
- PRL (prolactin)
- RGS4 (regulator of G protein signaling 4)
- SHH (sonic hedgehog signaling molecule)
- SLC18A2 (solute carrier family 18 member A2)
- SLC6A2 (solute carrier family 6 member 2)
- SLC6A3 (solute carrier family 6 member 3)
- SLC6A4 (solute carrier family 6 member 4)
- SOD1 (superoxide dismutase 1)
- SRF (serum response factor)
- STX1A (syntaxin 1A)
- SYP (synaptophysin)
- TACR1 (tachykinin receptor 1)
